Organism: Homo sapiens
Source: ChEA3 tissue library, circulatory
Content: genes co-expressed with the factor in samples of this tissue

Co-expressed genes (300):
ZNF865, SCAMP4, ZNF628, KLHL26, SRC, GPR137, RHBDD3, GRINA, SCAF1, WIZ, ZNF574, ZNF319, SP2, ZNF579, ATP13A1, TUT1, SPHK2, CSNK1D, REXO1, ATP6V0C, MAPK7, INPP5E, ORAI1, SLC26A11, ZC3H3,
BICRA, SLC9A1, NDOR1, ARAF, AP5Z1, GSK3A, SETD1A, CLPTM1, PRCC, ZNF837, FHIP2B, HPS1, NAA60, RARA, NAPA, DAGLA, ZNF777, VPS9D1, TMEM175, ZFPM1, SIRT6, PCGF2, INTS15, SLC38A12, SPPL2B,
SLC29A3, KCTD13, ALX3, MGRN1, TICAM1, FBRS, CBARP, ASB6, TBKBP1, BORCS8-MEF2B, MED16, MEN1, LRFN3, ZNF316, SLC45A1, PIGQ, PRR12, ARMC7, ZNF707, RANBP3, ZSWIM9, C19orf47, FRS3, FOXP4, NPHP4,
SGTA, PEX14, TBC1D10B, ZNF653, ARL8A, CHERP, ZFP41, ZNF512B, MOSPD3, ENTREP3, SCAMP3, CRTC2, OSGIN1, R3HDM4, ARHGAP39, CLCN7, TRIM62, COASY, BAHD1, SPNS1, FAM53A, CHKB-CPT1B, RELA, TBC1D17, FAM234A,
KCND1, MOB3A, ALKBH4, RAI1, CSK, TMEM115, CNOT3, ZYX, LRCH4, TMEM161A, SNAPC4, PCNX3, MAP3K10, IRF2BP1, RHOG, ZDHHC1, CC2D1A, KLC2, PIAS4, MIER2, TMEM201, ZBTB45, FIZ1, C17orf100, CEP170B,
PPP6R1, GRN, METTL25B, NCOR2, G6PC3, RAPGEFL1, TMEM259, ZNF598, TAB1, TOLLIP, MAP2K7, SUPT5H, RAVER1, SCAMP2, LMF2, DENND6B, KLF16, DUSP8P5, RAB5C, RHBDD2, ZNF580, MED15, KAT2A, ZDHHC8, INF2,
TPRN, UBALD1, TRAPPC14, HDAC10, SLC25A42, MAP7D1, RPAP1, IQCE, MCOLN1, RFNG, EPN1, MED25, EMC6, SCNN1D, SPATA2, ABHD8, TOR4A, ATG2A, ZNHIT2, CDR2L, CFAP184, BCORL1, CEL, PTPN23, TEPSIN,
EEFSEC, CAMTA2, C11orf68, HGS, PRICKLE3, ZNF768, SLC9A5, AC005077.14, LRSAM1, DCAF15, FKRP, KMT2B, SHISA5, NPRL3, EVI5L, CCDC137, CFAP410, MPV17L2, PXN, CPTP, CLASRP, TMEM86B, GAA, RBCK1, ZNF385A,
RP4-583P15.15, NAGLU, HSD17B1, COG1, SLC25A22, SOX15, CLDN15, PPP1R37, SH3GL1, TMEM150A, TRIP6, ZNF444, AC112497.1, AGRN, GMEB2, MYPOP, USP20, CTXN1, COMMD5, PIGZ, FBXO6, ZNF517, STRN4, VPS37D, THAP7,
RBM42, GET4, ZNF524, ABHD16B, NECTIN2, IKBKG, PLD3, CDK2AP2, ZGLP1, CCDC154, CABLES2, SDF4, RAB11B, INTS5, TMEM187, MEF2B, ZNF341, CARD9, MSTO2P, ATN1, GTF2H4, CCDC97, HOXB2, XAB2, RFX1,
CRTC1, SLC35A4, CYSRT1, TMEM222, ASMTL, TBC1D13, MTX1, UCN, ZDHHC18, CCDC85B, PAK4, SAMD10, WDR24, ARHGDIA, SLC39A3, RUSC1, SYMPK, ATP6AP1, CTDNEP1, ATPAF2, ADAMTS13, SIN3B, NLGN2, ZNF771, MON1A,
RNF208, LPCAT4, BRPF3, MAP1S, KPTN, PRRT3, ARHGAP23, ESS2, IDUA, SHARPIN, SLC66A1, RP11-330H6.5, GDF1, ANAPC2, TTLL11, DNAJC30, ZNF787, CCDC71, PLOD3, ZNF696, SGSH, GLI4, CHST14, DNAJC4, ACTMAP

Transcription factor: ZNF213 (zinc finger protein 213)
